Organism: Homo sapiens
Source: Enrichr library Virus-Host PPI P-HIPSTer 2020
Set type: human proteins that interact, or are predicted to interact, with a virus or viral protein
Resource: http://phipster.org/

Genes (43):
ILK, ESR1, SNX1, CWC22, ANXA2, YWHAZ, YWHAG, BAG3, RFXANK, H2BC21, NFKB1, YWHAQ, NOTCH2, ING2, YWHAH, SFN, NCOR1, GRB2, BIRC2, YWHAB, GSK3B, CDK2, YWHAE, BIRC3, NR0B2,
ANKRD52, ANXA11, MAEL, APP, CTNNB1, ANXA7, EP300, GIT2, ASB8, CDKN2A, SRC, TTC9B, ACTB, GRIN3A, MSN, CUL1, CUL3, TAP1

Gene set: West Nile virus lineage 2 anchored capsid protein C (gene: flavivirus polyprotein)
